Set: GOBP_PROTEIN_AUTOPROCESSING
Species: Mus musculus
Database: MSigDB 2026.2.Mm, GO biological process
Description: protein autoprocessing
Exact source: GO:0016540

Members (32):
Afg3l2, BC051665, Capn1, Capn2, Casp1, Casp12, Casp4, Casp6, Cts3, Cts8, Ctse, Ctsj, Ctsl, Ctsm, Dhh, F12, Fam111a, Fxn, Hjv, Ihh, Myrf, Myrfl, Oma1, Parp1, Pcsk1,
Pcsk2, Pcsk9, Pidd1, Pisd, Shh, Sprtn, Tmprss2
